# inferior rostral gyrus, left

Organism: Homo sapiens
Source: Harmonizome dataset Allen Brain Atlas Adult Human Brain Tissue Gene Expression Profiles
Set type: tissue
Association: gene-tissue associations by differential expression of gene across tissues
Measurement: gene expression by microarray

High expression (173):
DNAJC2 SCARA5 TIMM10 DEFA3 ADGRB3 GPI ZFP64 FXYD6 ETF1 DCTD KAT14 C5orf34 LINC00689 MTCH1 CUL2 SLC25A26 PSMG3-AS1 HEMK1 LOC100294362 RS1 COPS8 GOLGB1 ZFYVE21 DCTN6 ENSAP3
PSMC6 COL20A1 SERINC1 RPAP1 ENO1 IQCB1 SEMA4A GPNMB SNCA OSR1 CFAP410 AMN1 TKFC DCK GOLGA5 C2orf69 USP7 ACTG1 DPM1 PTPN9 GLDC MPHOSPH6 GTF3C6 CUL9 ANXA8
MAGEH1 UBE3A EFCAB6 MRPS23 FAM47E LYRM1 SOX6 BRMS1L WDR46 METTL21C TNNI3K IAH1 ZSWIM7 WNT10B FADS3 PPP1R21 SNRPD2P1 TRIML2 RAC1 THYN1 TSR2 LOC389895 FDXACB1 ARF1 EXOC8
ZYG11B MED16 KRT1 GSTT2 EIPR1 OVOL2 FGF22 SLC25A18 PKP3 CORO1A COPRS DDB1 FEZ2 VRK1 CLU OCA2 DDX25 CDK1 EBNA1BP2 METTL5 HERC2 SLC26A4 SERINC3 NMNAT3 LOC644563
SUMO1P1 CLDN20 TFPT DDOST SAP18 AP1M2 S100A9 SMKR1 SLC39A12 SLC4A1AP KRAS TSPOAP1 LINC01140 PSMC3 MRFAP1L1 FAM228A SGSM2 RILPL2 TRIM45 RIC8A SNUPN KCTD15 FOXRED2 FRMPD2 DSN1
CCNYL1 AHSG ASB2 LGMN ADCK2 B3GNT1 CMAHP CFAP20 KLF10 AQP9 TSTD1 DNAL4 GALNT11 PMVK TBC1D14 KANSL3 NABP2 PSMG1 PDZRN4 GUCA1B MRFAP1 POLE4 SLC26A4-AS1 GPR160 GGCT
DAGLB PRKAG1 NDUFAF1 PDZRN3 EIF4ENIF1 NUDT9P1 GABARAPL1 C1R ATP2C2 FN3KRP TMSB4X GLP2R HMGCR EMC4 LOC100128108 MAGEC3 PSAP SLC39A4 UTP25 CDKN2D CANX PTPRF GPKOW

Low expression (419):
SLC25A51, LEMD2, PCDHA13, NOP9, MTRR, OTOP3, BTN2A3P, F2RL1, ZNF213, PCDHGB1, TNK1, SNX12, HOXC11, FKBP4, WASHC2C, ERN2, TPP2, TRIM61, TMEM102, ART5, DDX6, NOP14, RPRD2, TICAM2, FAM222B,
IFNA1, UBE4A, SLC34A2, LONRF3, NR6A1, CIMAP1A, SLC25A2, PAPOLA, MAP1LC3B, DOK3, SOX7, JAK1, ASF1B, TAS2R50, TM6SF2, RTL9, FLJ23867, OCLM, HOXB9, LINC02078, IL26, TXNDC15, GGT3P, IGLL1, AP1G1,
C21orf58, UTP20, STX11, ZNF491, TMEM89, PBDC1, F2RL3, SFTPB, AMIGO3, GPHRB, SUGT1P1, PRR22, TAP2, C16orf82, CBY3, LRRC49, CSNK1A1P1, ZNF558, ZNF525, ABCC1, PCDHGB7, RPS26, LINC00602, FBH1, ZNF44,
HPSE, SMPDL3B, NCKAP5L, PLEKHM1, OLFML1, CELA3A, ATXN1L, TAS2R41, C20orf204, ZNF474, MTG1, XKR8, MECP2, VAMP5, KCNK15, HSPB9, AJM1, OGDH, CLCA1, ABL1, TMEM201, ZXDB, OTP, ZNF37A, IL17RE,
APOL5, POM121C, RAB2B, NANP, SLC67A2, NAT1, CLDN6, MYD88, AGER, SUPT20H, ZSCAN23, NUP43, GOLPH3, GPR31, CALM2, ARID1B, BARHL1, UPF2, AARD, MARCHF7, INTS1, CTRC, OR6W1P, GUSBP1, ZNF662,
MIA, ZNF621, WDR20, ZNF701, POLR1G, CYP7A1, TREX2, GJA9, KRT3, SLC6A6, GFM1, FAT2, CDR1, PMS2P5, CSNK1D, DDX39B, ZNF800, SKP2, GABRR1, LARP4, WDTC1, ZSCAN2, YIF1B, PAFAH1B2, RCC1,
SMG1P5, SULT1C2, DLX3, FRAT2, WT1-AS, P2RY8, NFATC2, SOX14, ABHD5, NONO, ITIH1, SHOX, XRCC3, PHKA2, GAPDH, LEPROTL1, FKBP6, IGF2, LOC646938, UBE2J1, NUDT19, MIR1-1HG, NANOGP1, ZNF468, ZNF157,
ZNF81, FGFBP1, ZNF41, TJP3, LOC729887, ZNF808, ZNF746, KCNRG, ZFP3, SERPINB9P1, SLC22A20P, FCGR3B, DYNLL2, MAPT-AS1, POLR2J2, ZNF195, C16orf90, DNMT3A, CCDC134, POFUT4, FOXE3, CST2, RASL11A, XYLT2, LRRC15,
ZNF75A, ZNF620, OR51S1, SLC22A31, FBLIM1, ZNF845, LOC728175, FITM2, ADRA2B, C3orf22, NF1, SHPK, ALDH3A2, NEBL, ALPP, KCTD7, NOD2, EIF2B3, NRG2, C1QTNF1, PICSAR, UCN3, ZNF471, ZNF100, NDUFS7,
HID1, MSL2, NKX2-8, GYG1, ACVR1, KRTAP13-1, UNKL, TFAP2A, FAM43A, ZNF101, MAP2K7, TTC14, TLK2, CYP39A1, HDHD5-AS1, CCDC69, SIAH1, SETMAR, SLC39A7, MYRF-AS1, LOC284009, SERPINB9, MOB1A, FAM187B, IL32,
ZNF766, NUDT5, MMGT1, C1GALT1C1, YBX1, TGFBR1, TAF5L, MIER3, APOBEC3B, MTERF3, FBXO42, HSBP1L1, EIF3B, LPO, NACC2, METTL2A, OAS2, SPINK6, C4orf33, IL38, MPZL3, CCNT1, LRRC4B, C20orf141, SEC31A,
KLHL11, PRSS47P, SLC6A9, HTR3C, ZNF615, HMGXB3, NTN3, SPATA32, SENP8, OR6C74, ZNF672, MAML3, ANO8, ZNF565, ITIH3, INTS9, EMP2, GALNT5, CMTM2, FCGR2B, CAPN7, ZNF252P, BCL2L13, IGF2BP1, ACE2,
SMAGP, CDA, TBCEL, IFT20, GML, PSMG2, SLC22A25, BEND6, GATA1, UBE2E1, SYT2, HSPB2, SCRN1, TRPV5, IL12RB1, BMP1, SP2, LINC02908, ZNF275, XPNPEP2, IL22RA2, IKZF5, FHDC1, CLDN7, LINC00029,
N4BP1, COL3A1, DCXR, IKBKB, NUDT8, KDM2A, CLEC4M, SAFB2, TPTEP1, FCRL5, PRDM7, LENG9, OR9A2, LOC100128843, AQP10, MIER2, SMA4, STAC3, SFRP5, CTBP1-DT, ADAM10, BMP5, ACTRT1, RNF103, IL4I1,
UMOD, SGPP1, MAP3K7, LARS1, NAA50, NEXN, CTPS2, CRIPAK, GALP, H2AX, HAPSTR1, SYDE1, FLVCR1, DLL4, PAX9, SP1, POLR2A, TRPC2, IGHG2, H2AC16, TRABD2B, MAMSTR, LOC100130100, CIROZ, DGKQ,
IDE, LINC00304, NBPF8, CLIC6, BORA, IYD, GPRC5D, HAGLR, C1QBP, FAM178B, ZNF181, PICALM, LOC338667, ZNF532, ZNF805, CADM4, GABPB1, TPSG1, ORAI1, ZNF253, RLN3, PLAC4, SLMAP, ZNRF2, GART,
SCARF1, OR8S1, LOC100134173, CCNA2, FAR1, ZNF570, ANKRD52, FITM1, LY6S-AS1, LENG8, CEBPG, NDUFA5, RPE, ENTPD5, ZNF699, PBX3, TAS2R30, NOTUM, ALDH3B2
